hsa-miR-149-3p
Homo sapiens, DIANA-TarBase v9

Targets supported by HITS-CLIP (17):
ANKRD52, CDYL, CHSY3, CLPTM1, GABARAPL1, GPR137, KALRN, KIAA0319L, LRBA, MAST2, MYOF, NR3C2, PPFIA2, RETREG1, UBP1, UBQLN1, XPNPEP3

Targets supported by Luciferase Reporter Assay (2):
GPC1, FGFR1

Targets supported by Luciferase Reporter Assay, Western Blot, qPCR (2):
AKT1, E2F1
